# Smc complexes (SMC-C)

Organism: Drosophila melanogaster
Source: FlyBase gene groups

Meiotic cohesin complex solo-sunn variant (COHSN-SOLO-SUNN) (4):
- SMC1 (Structural maintenance of chromosomes 1)
- SMC3 (Structural maintenance of chromosomes 3)
- solo (sisters on the loose)
- sunn (sisters unbound)

Meiotic cohesin complex c2m-sa variant (COHSN-C2M-SA) (4):
- c(2)M (crossover suppressor on 2 of Manheim)
- SA1 (Stromalin 1)
- SMC1 (Structural maintenance of chromosomes 1)
- SMC3 (Structural maintenance of chromosomes 3)

Mitotic cohesin complex (COHSN) (4):
vtd, SMC3, SA1, SMC1

Smc5/6 complex - cerv variant (SMC5-6-V) (6):
- cerv (cervantes)
- MAGE (MAGE)
- Nse1 (Non-SMC element 1)
- Nse4 (Non-SMC element 4)
- SMC5 (Structural maintenance of chromosomes 5)
- SMC6 (Structural maintenance of chromosomes 6)

Condensin (COND) (7):
barr, Cap-D2, Cap-D3, Cap-G, Cap-H2, glu, SMC2

Smc5/6 complex - qjt variant (SMC5-6-T) (6):
MAGE, Nse1, Nse4, qjt, SMC5, SMC6

Identifier: FBgg0000063
Child terms with annotated genes: Meiotic cohesin complex solo-sunn variant (COHSN-SOLO-SUNN) (4); Meiotic cohesin complex c2m-sa variant (COHSN-C2M-SA) (4); Mitotic cohesin complex (COHSN) (4); Smc5/6 complex - cerv variant (SMC5-6-V) (6); Condensin (COND) (7); Smc5/6 complex - qjt variant (SMC5-6-T) (6)
